Gene list: Golgi membrane (GO:0000139)
Species: Saccharomyces cerevisiae
Database: YeastEnrichr library GO Cellular Component 2018
Set type: genes annotated to a Gene Ontology cellular component

Genes (34):
- SYT1 (Arf family guanine nucleotide exchange factor SYT1)
- EMP47 (Emp47p)
- SLY1 (syntaxin-binding protein)
- YND1 (apyrase)
- NEO1 (aminophospholipid-translocating P4-type ATPase NEO1)
- PMR1 (Ca(2+)/Mn(2+)-transporting P-type ATPase PMR1)
- GOT1 (Got1p)
- SEC21 (coatomer subunit gamma)
- GOS1 (Gos1p)
- COY1 (CCAAT displacement transcription factor COY1)
- CSH1 (mannosylinositol phosphorylceramide synthase catalytic subunit CSH1)
- VPS45 (Vps45p)
- SED5 (t-SNARE syntaxin)
- RIC1 (Ric1p)
- MNN10 (alpha-1,6-mannosyltransferase)
- SFT2 (Sft2p)
- GRH1 (Grh1p)
- FRQ1 (frequenin)
- SUR1 (mannosylinositol phosphorylceramide synthase catalytic subunit SUR1)
- LST8 (TOR complex subunit LST8)
- TOR1 (phosphatidylinositol kinase-related protein kinase TOR1)
- SEC22 (SNAP receptor SEC22)
- EMP46 (Emp46p)
- ATX2 (Mn(2+) transporter ATX2)
- RUD3 (Rud3p)
- UIP5 (Uip5p)
- USO1 (Uso1p)
- RGP1 (Rgp1p)
- SEC14 (phosphatidylinositol/phosphatidylcholine transfer protein SEC14)
- MNL2 (putative mannosidase MNL2)
- YPT1 (Rab family GTPase YPT1)
- KES1 (oxysterol-binding protein KES1)
- YPT11 (Rab family GTPase YPT11)
- MNN11 (alpha-1,6-mannosyltransferase)
